# FOSL2 (FOS like 2, AP-1 transcription factor subunit)

Organism: Homo sapiens
Source: ChEA3 tissue library, ovary
Content: genes co-expressed with the factor in samples of this tissue

Co-expressed genes (300):
ECE1, HSPG2, ZFAND5, JUN, RHOB, FOXO1, GASK1B, DPYSL3, PRKX, ADAMTS9, DHCR24, MAP3K5, KLHL4, KIF13B, RPL17P46, SLC6A6, ZEB2, HSD11B1, AMOTL1, TCAF1, UGP2, STAR, RP11-815D16.1, APPL2, CTB-50E14.5,
SLC47A1, SLC46A3, PTGS2, TBC1D9B, NR5A2, PORCN, IL6ST, THBS4, TAB3, FKBP5, PAM, ALDH3A2, RHOU, ENTPD6, RP11-1113L8.2, RP11-106M3.5, ZNF189, FOS, IRAK3, FOSB, ARHGAP20, CSGALNACT1, MCL1, TMEM164, MFSD6,
TRBJ1-6, PRKAR2B, RGL1, BNIP3L, TMEM229A, CRISPLD2, ADAMTS1, AQP2, TNFSF11, ZNF275, SPHKAP, GATA6, CUL4B, HSD3B2, C3orf36, SORBS2, ACSL4, RP1-229K20.5, GREB1, SUN2, CSDC2, CHST3, WSB1, NPTX2, GLDN,
SMARCA1, TET3, CCKBR, MGARP, JCAD, HSD3BP1, PXYLP1, FHOD3, CPM, NUDT16, KLF6, RP11-217F16.1, PCNX1, TMEM200A, ATP1A1, TMEM229B, RAB11FIP3, FUT4, MZT1P2, MRO, CMAS, RUNX2, ST3GAL4, NOBOX, ITPR1,
CYP11A1, CCDC69, PTPRN, VCF1, CYP51A1P2, FLRT2, LCN9, HDC, GNS, HPCAL4, SDK1, TMX4, C2CD2, RAB20, PLP1, RTL9, ALAD, ELOVL5, ELK1, NT5C1A, RTL6, NKAIN1, MBOAT4, SH3PXD2B, PTPRG,
PTCD2P2, TFE3, STAT3, AADAC, TECRL, HIF1A, ATP2B4, FNDC4, MTCO1P39, LAMB2, ESYT2, RP11-809N8.5, PTPN21, SFRP5, OCRL, SCARB1, ADORA2BP1, CCDC6, MTATP6P11, NCOA1, SEMA3A, NR4A1, RP5-1055C14.6, KIAA1958, RP11-12D5.2,
LHFPL2, CTC-459F4.8, AFF4, SLCO2A1, LL0XNC01-37G1.2, GATA4, GPC6, CHST7, HS2ST1, CST2, PEG3, PER1, IL1R1, CD99, GPC1, FDX1, WI2-1896O14.1, DCAF12L2, SRPX, COL4A2, PRKCA, NREP, OSMR, INHA, MSI2,
PFKFB3, TMEM37, PCGF5, HSPB3, SRPX2, CIC, PWWP3B, ACE2, PKP2, CYP2AB1P, NPY2R, OSGIN1, LRRC8A, GPAT3, CCN4, UBR3, HELZ2, ZFP36L1, ACSS3, DIRAS3, PSAP, PRRG1, PTTG1IP, SCML2P2, C1QTNF1,
FLNB, ZFP36, GARIN4, AOC3, COL6A3, CITED1, ARL5AP3, URB1, MERTK, AC013461.1, ACP3, TCAF2P1, RAPGEF4, ARHGEF6, MRAP, FHIP1B, KHNYN, MVP, PLEKHH1, IGF1R, FRMD8, CITED2, USP13, BIN1, SCARB2,
RPL21P133, PGA5, GNA13, SOCS5, ADPRH, EGR1, MCC, RP11-155G14.5, UBA1, KCNK3, HS3ST1, PPP1R15B, WIPF3, SERINC3, ZBTB38, TMEM150C, ACSM3, MGAT5, MXRA7, CYP51A1, ARHGAP6, ARHGAP31, NFKBIZ, NYAP1, LRP10,
TGM4, TCAF1P1, DUOX2, PROK1, MMD, CDC14B, TRBJ2-7, FLVCR2, PLXDC2, PTGES, NTS, HTT, MYO1B, SERINC1, RDX, MSMO1, GAPDHP74, COL4A1, SCD, CIMAP2, PLA2G4A, ACAN, DENND5A, EGR2, C11orf96,
EGR4, MAN1A1, SAMHD1, ELAPOR2, DUSP6, PRRC2B, CDK19, RP11-712B9.5, RP11-3B12.4, SLC4A3, CLCN6, LACC1, PRKCH, TRGV7, PPM1L, CLEC4E, RP11-446H18.1, HSD17B1, NECAB2, SMIM3, GRAMD1A, CRYBG1, C1S, UBE2FP1, BACE1
